# TNFRSF1A -> STAT Signaling

Organism: Homo sapiens
Source: Enrichr library Elsevier Pathway Collection
Set type: genes taking part in a curated pathway
Resource: http://www.transgene.ru/disease-pathways/

Genes (11):
- JAK1 (Janus kinase 1)
- JAK2 (Janus kinase 2)
- LTA (lymphotoxin alpha)
- LTB (lymphotoxin beta)
- STAT1 (signal transducer and activator of transcription 1)
- STAT3 (signal transducer and activator of transcription 3)
- STAT5A (signal transducer and activator of transcription 5A)
- STAT5B (signal transducer and activator of transcription 5B)
- STAT6 (signal transducer and activator of transcription 6)
- TNF (tumor necrosis factor)
- TNFRSF1A (TNF receptor superfamily member 1A)
